# Hypothyroidism NOS

Organism: Homo sapiens
Source: Enrichr library PheWeb 2019
Set type: genes mapped to variants associated with a trait
Resource: http://pheweb.sph.umich.edu/

Genes (36):
AGBL1 CARD10 CENATAC CLXN COMMD10 CTLA4 ERBB4 ERBIN FAXC FOXE1 GBP5 HIP1 HLA-DQA1 HLA-DQA2 HLA-DQB1 HLA-DRB1 IGSF11 INPP5B IPMK LAMA4 MALT1 MRTFB PIK3CB PITPNC1 PODXL
PTER PTPN1 PTPN22 RNPC3 RSBN1 SF3A3 SLC2A2 SLC8A3 TRIB2 UBE2V2 XPA
